Organism: Homo sapiens
Source: miEAA, TransmiR Transcription factors precursor

microRNAs (1):
hsa-mir-223

microRNA set: DPF2
